GO term: adenylate cyclase-activating adrenergic receptor signaling pathway
Species: Sus scrofa
Database: Gene Ontology annotations
Description: An adenylate cyclase-activating G protein-coupled receptor signaling pathway initiated by a ligand binding to an adrenergic receptor on the surface of the target cell, and ending with the regulation of a downstream cellular process.
Identifier: GO:0071880
Synonyms: activation of adenylate cyclase activity by adrenergic receptor signalling pathway; adrenergic receptor, adenylate cyclase activating pathway; adrenergic receptor, adenylyl cyclase activating pathway
Parent terms: is a adenylate cyclase-activating G protein-coupled receptor signaling pathway; is a adrenergic receptor signaling pathway
Aspect: biological process
Evidence codes: IBA biological aspect of ancestor; IDA direct assay; IEA electronic annotation; ISS sequence or structural similarity

Genes annotated directly (7):
- ADCY9 (adenylate cyclase 9): involved in, IEA
- ADRA2A (adrenoceptor alpha 2A): involved in, IDA PMID:12529373; IBA; IEA
- ADRB1 (adrenoceptor beta 1): involved in, IBA; IEA; ISS
- GNAS (GNAS complex locus): involved in, ISS
- ADRB2 (adrenoceptor beta 2): involved in, IBA; IEA; ISS
- RAPGEF2 (Rap guanine nucleotide exchange factor 2): involved in, IEA
- ADRB3 (adrenoceptor beta 3): involved in, IBA; IEA; ISS

Genes annotated directly: involved in, IBA (8):
- ADRA1A (adrenoceptor alpha 1A)
- ADRA1B (adrenoceptor alpha 1B)
- ADRA1D (adrenoceptor alpha 1D)
- CHRM3 (cholinergic receptor muscarinic 3)
- DRD5 (dopamine receptor D5)
- GPR101 (G protein-coupled receptor 101)
- HRH4 (histamine receptor H4)
- HTR1A (5-hydroxytryptamine receptor 1A)
